CUX1 (Homo sapiens): relations recorded in MSigDB transcription factor motif sets

CUX1 controls expression of A1BG; AAMDC; AASDH; ACER3; ACVR2A; ADAM10; ADAM11; ADCK1; ADGRL2; AEBP2; AFP; AGBL4; AK8; AK9; AKIRIN2; ALB; ALDOA; AMBP; AMMECR1L; ANKRD2; AP3M2; ARL6IP1; ASIC1; ATP11AUN; ATP6V1B2.
CUX1 controls expression of ATXN7L1; ATXN7L2; BARHL2; BAZ1A; BBOF1; BHLHE22; BHLHE41; BIRC8; BMP4; BRINP1; BRINP3; BTBD3; BTG1; C14orf132; C1orf21; C2CD5; CACNA2D3; CADM1; CALCR; CALN1; CAMK2D; CARF; CASKIN1; CAST; CBFA2T2.
CUX1 controls expression of CBX3; CCAR2; CCDC60; CCDC91; CCL27; CCN2; CCND1; CCND2; CDCA7; CDH13; CDH9; CDIN1; CDK19; CDK2AP1; CEACAM19; CELF2; CELF4; CER1; CHD2; CIB3; CLSTN2; CNIH1; CNTLN; CNTN6; COL16A1.
CUX1 controls expression of COL2A1; COLCA1; CPEB4; CPNE6; CREM; CRH; CS; CSF2; CSMD3; CUL2; CYP26B1; DACH1; DACH2; DACT3; DCDC1; DCX; DES; DGKB; DIO2; DLG2; DLG3; DLX5; DMD; DNAI4; DNAJB8.
CUX1 controls expression of DNAJC11; DOCK4; DPF1; DPH1; DPH3; DPP10; DPYSL2; DRP2; DTD2; DUSP10; DUSP4; DYNC1I2; DYRK2; E2F8; EBF2; EDEM1; EEF1A2; EGR1; EGR3; EHF; EIF4G2; EMILIN1; EMP1; ENDOU; EPHA3.
CUX1 controls expression of ERG; ESM1; ESRRG; ETV1; ETV3; ETV4; EXT1; EYA1; EYA4; FAM169BP; FAM24B; FAM3A; FAM78A; FBXW7; FCHSD1; FCHSD2; FGF10; FGF12; FGF13; FGF7; FGF8; FGF9; FOXA2; FOXB1; FOXD3.
CUX1 controls expression of FOXF2; FOXG1; FOXN3; FYN; GABRA6; GAL3ST4; GALNT4; GART; GATA4; GBX2; GC; GCK; GINS3; GIT1; GNAO1; GNAQ; GNB2; GPM6A; GPX1; GRB2; GRB7; GRIA3; GRIK4; GTF2A1L; GTF2IRD1.
CUX1 controls expression of HABP2; HAPLN1; HCN1; HDAC4; HERC4; HES1; HEXIM2; HNF1A; HNF4G; HNRNPA2B1; HNRNPA3; HOXA10; HOXA11; HOXA2; HOXA3; HOXA4; HOXA7; HOXA9; HOXB1; HOXB2; HOXB4; HOXB7; HOXB8; HOXC11; HOXC4.
CUX1 controls expression of HOXC5; HOXC6; HOXD10; HS3ST3A1; HTR4; IFRD2; IKZF2; IL15; IL1RAPL1; ING2; INSM2; INSRR; IRAK1; IRX4; IRX6; ITGA7; JADE2; JARID2; JPH4; KAT7; KBTBD12; KCNA1; KCNB2; KCND1; KCNH2.
CUX1 controls expression of KCNH7; KCNK18; KCNQ4; KCNS1; KCNT2; KDELR2; KIF1B; KLF14; KLF15; KMT2A; KTN1; L3MBTL2; LCP1; LHX6; LIF; LIN28A; LINC00173; LINC02908; LRATD2; LRCH2; LRMDA; LRR1; LSAMP; LYPD6; MAB21L2.
CUX1 controls expression of MAG; MAOB; MARCKS; MARK1; MAX; MBNL1; MCF2; MDFIC; ME3; MECOM; MEF2C; MEIS1; MGAT4C; MGAT5B; MICAL2; MIER1; MINDY1; MITF; MLN; MN1; MOAP1; MROH2B; MSI2; MYH10; MYO1B.
CUX1 controls expression of MYT1; NABP2; NDST4; NEGR1; NEUROD6; NFIA; NFIB; NFIX; NHLH2; NIN; NKX2-2; NOG; NOL4; NOL4L; NOVA1; NPAS1; NPR3; NR2F6; NRG1; NRXN3; NSMCE2; NTN1; NTNG2; NTRK1; NUCKS1.
CUX1 controls expression of NXPH4; OBSCN; OGG1; OSBPL7; OTP; OTX1; OXNAD1; P2RX3; PAK3; PARP16; PATL1; PAX8; PCGF2; PDCD10; PDZD2; PDZRN4; PEX1; PFN2; PHACTR3; PHC2; PHF3; PHOX2B; PIGN; PIGP; PIP5K1A.
CUX1 controls expression of PIPOX; PITX2; PKD2L2; PLA2G15; PLXNA3; POC1B; POU2F1; POU3F4; PPARG; PPM1L; PPP2R5D; PPT2; PRDM12; PRDM14; PRKAG1; PRMT5; PTCHD1; PTF1A; PTGFRN; PTGS2; PTMA; RAB10; RAB33A; RASGRF1; RBFOX1.
CUX1 controls expression of RBM39; RBM48; RBPMS; RBX1; REEP6; RERE; RFX4; RIPK4; RLF; ROBO1; RPA3; RPH3A; RREB1; RSF1; RTN4RL2; RUNX1T1; S100A10; SALL1; SCRT2; SEMA5B; SEMA6A; SERPING1; SERPINI1; SFTPC; SIX1.
CUX1 controls expression of SIX3; SLAIN1; SLC10A6; SLC12A5; SLC17A6; SLC1A3; SLC25A14; SLC38A2; SLC38A6; SLC44A4; SLC5A10; SLC5A12; SLC6A9; SLITRK2; SMAD1; SMARCB1; SMOC1; SOAT1; SON; SOX5; SOX9; SP6; SP8; SPACA9; SPP2.
CUX1 controls expression of SREBF2; SRPK2; ST6GALNAC5; ST7; STAG2; STAT5B; STEAP2; STMN2; STMN4; SULF2; SVIL; SYT1; TAB3; TAC1; TAF15; TBC1D14; TBX3; TBX6; TCF4; TCF7L2; TET2; TEX26; TFAP2D; TFR2; THPO.
CUX1 controls expression of THRA; TIMELESS; TLE4; TLK1; TLX1; TMEM237; TMEM255A; TMEM256; TMSB4XP1; TMSB4XP4; TMSB4XP6; TMSB4XP8; TMTC2; TOB1; TP63; TRIB2; TRPM7; TSGA10; TSHZ2; TSPAN6; TSSK3; TTR; TUBA4A; TUBA4B; TUG1.
CUX1 controls expression of TWIST1; UBL3; UBR5; UCKL1; UPP2; VAX1; VGF; WDR12; WIPI1; WNK1; YWHAG; ZBTB16; ZBTB18; ZBTB9; ZIC1; ZIC4; ZNF335; ZNF503; ZNF644; ZNF710.
CUX1 has its expression controlled by CDC5L; FOXJ2; HSF1; MEF2A; ONECUT1; PDX1; POU2F1; POU3F2; POU6F1; STAT5A.